# positive regulation of osteoclast proliferation (GO:0090290)

Organism: Mus musculus
Source: miEAA, GO Annotations indirect mature

microRNAs (16):
- mmu-miR-1192
- mmu-miR-155-5p
- mmu-miR-205-5p
- mmu-miR-324-3p
- mmu-miR-329-3p
- mmu-miR-344-3p
- mmu-miR-362-3p
- mmu-miR-466f-3p
- mmu-miR-466m-3p
- mmu-miR-466o-3p
- mmu-miR-466q
- mmu-miR-467f
- mmu-miR-495-3p
- mmu-miR-669c-3p
- mmu-miR-669f-3p
- mmu-miR-709
